Organism: Homo sapiens
Source: miEAA, MNDR precursor

microRNAs (122):
hsa-mir-550a-1 hsa-mir-526a-2 hsa-mir-103a-2 hsa-mir-1233-1 hsa-mir-3179-3 hsa-mir-450a-2 hsa-mir-181a-1 hsa-mir-516a-2 hsa-mir-103b-1 hsa-mir-125b-2 hsa-mir-101-2 hsa-mir-513a-1 hsa-mir-941-4 hsa-mir-1-2 hsa-mir-513a-2 hsa-mir-129-1 hsa-mir-203a hsa-mir-1302-2 hsa-mir-1302-5 hsa-mir-320b-2 hsa-mir-218-2 hsa-mir-1302-8 hsa-mir-3130-2 hsa-mir-550a-3 hsa-mir-124-3
hsa-mir-26a-1 hsa-mir-521-1 hsa-mir-1184-1 hsa-mir-548d-2 hsa-mir-7-3 hsa-mir-1302-4 hsa-mir-133a-2 hsa-mir-1285-1 hsa-mir-153-2 hsa-mir-548a-3 hsa-mir-3179-2 hsa-mir-199a-1 hsa-mir-516b-2 hsa-mir-1972-1 hsa-mir-329-1 hsa-mir-516a-1 hsa-mir-451a hsa-mir-320d-2 hsa-mir-29b-1 hsa-mir-181b-2 hsa-mir-1302-6 hsa-mir-133a-1 hsa-mir-320d-1 hsa-mir-30c-2 hsa-mir-526a-1
hsa-mir-7-1 hsa-mir-519a-1 hsa-mir-1-1 hsa-mir-26a-2 hsa-mir-320c-1 hsa-mir-101-1 hsa-mir-548d-1 hsa-mir-941-3 hsa-mir-103b-2 hsa-mir-548a-1 hsa-mir-548a-2 hsa-mir-1302-1 hsa-mir-129-2 hsa-mir-329-2 hsa-mir-320b-1 hsa-mir-512-1 hsa-mir-516b-1 hsa-mir-138-2 hsa-mir-1302-3 hsa-mir-3179-1 hsa-mir-1285-2 hsa-mir-196a-2 hsa-let-7f-2 hsa-mir-514a-1 hsa-mir-550b-1
hsa-mir-371a hsa-mir-3130-1 hsa-mir-105-2 hsa-mir-124-2 hsa-mir-135a-2 hsa-mir-550b-2 hsa-mir-518a-1 hsa-mir-7-2 hsa-mir-515-1 hsa-mir-29b-2 hsa-mir-199a-2 hsa-mir-518a-2 hsa-let-7f-1 hsa-mir-1302-7 hsa-mir-376a-1 hsa-mir-196a-1 hsa-mir-218-1 hsa-mir-125b-1 hsa-mir-550a-2 hsa-mir-135a-1 hsa-mir-509-1 hsa-mir-514a-2 hsa-mir-509-3 hsa-mir-194-2 hsa-mir-521-2
hsa-mir-194-1 hsa-mir-486-1 hsa-mir-181a-2 hsa-mir-105-1 hsa-mir-376a-2 hsa-mir-1233-2 hsa-mir-153-1 hsa-mir-378d-1 hsa-mir-941-1 hsa-mir-509-2 hsa-mir-664a hsa-mir-181b-1 hsa-mir-515-2 hsa-mir-151a hsa-mir-514a-3 hsa-mir-512-2 hsa-mir-450a-1 hsa-mir-103a-1 hsa-mir-663a hsa-mir-378d-2 hsa-mir-519a-2 hsa-mir-320c-2

microRNA set: Hodgkin Disease
